Organism: Homo sapiens
Source: miEAA, miRTarBase mature

microRNAs (19):
hsa-miR-106a-5p hsa-miR-106b-5p hsa-miR-1178-3p hsa-miR-141-3p hsa-miR-17-5p hsa-miR-192-5p hsa-miR-199a-3p hsa-miR-203a-3p hsa-miR-20a-5p hsa-miR-20b-5p hsa-miR-215-5p hsa-miR-27b-3p hsa-miR-3622a-3p hsa-miR-3622b-3p hsa-miR-4635 hsa-miR-6765-3p hsa-miR-7-5p hsa-miR-92a-3p hsa-miR-93-5p

microRNA set: MAPK9
